Phenotype: Abdominal symptom
Species: Homo sapiens
Database: Human Phenotype Ontology gene annotations
Description: A subjective manifestation of disease localized to the abdomen.
Identifier: HP:0011458
Parent terms: is a Abnormality of digestive system physiology
Child terms with annotated genes: Diarrhea (473); Nausea and vomiting (562); Constipation (527); Abdominal pain (358); Protein avoidance (6); Anorexia (132); Abdominal distention (174); Malnutrition (43); Poor appetite (51); Feeding difficulties (1289); Abnormal bowel sounds (10); Flatulence (2); Bowel irritability (2); Early satiety (8); Aerophagia (1); Meteorism (1)
Further genes annotated only to more specific terms: 2065

Genes with this phenotype in their diseases (6):
- CDC73 (cell division cycle 73): Familial isolated hyperparathyroidism (ORPHA:99879, occasional)
- GCM2 (GCM transcription factor 2): Familial isolated hyperparathyroidism (ORPHA:99879, occasional)
- GNAS (GNAS complex locus): Pseudohypoparathyroidism type 1B (ORPHA:94089, occasional); Pseudohypoparathyroidism type 1A (ORPHA:79443, occasional); Pseudohypoparathyroidism type 1C (ORPHA:79444, occasional)
- MEN1 (menin 1): Familial isolated hyperparathyroidism (ORPHA:99879, occasional)
- PRNP (prion protein (Kanno blood group)): Familial Alzheimer-like prion disease (ORPHA:280397, very frequent)
- STX16 (syntaxin 16): Pseudohypoparathyroidism type 1B (ORPHA:94089, occasional)
